Phenotype: misaligned teeth
Species: Mus musculus
Database: Mouse Genome Informatics, Mammalian Phenotype annotations of single-gene genotypes
Description: abnormal alignment, positioning, or spacing of the teeth
Identifier: MP:0030540
Synonyms: abnormal dental position; abnormal teeth spacing; abnormality of alignment of teeth; abnormality of teeth spacing; crooked teeth; malaligned teeth
Parent terms: is a abnormal tooth morphology
Child terms with annotated genes: malocclusion (57); misaligned incisors (11)

Genes whose perturbation gives this phenotype (1):
- Dmp1 (dentin matrix protein 1): Dmp1<tm1Mis>/Dmp1<tm1Mis> PMID:18573980

Further genes annotated to more specific terms (61):
Thpr, Tom1l2, Fgfr3, Foxa2, Sirt6, Pitx2, Chaserr, 4930453N24Rik, Mast4, Ednra, Spry4, Foxn3, Cdo1, Msx2, Rdns, Ehmt1, Nsd2, Mecp2, Slc39a13, Atr, Ctsk, Dnm3os, can, Br, Gtf2ird1,
Ltbp3, Lmna, Dym, E330023G01Rik, Mtf2, Slc6a5, Dmrt3, Hfm, Npr2, Ctnnb1, Far, Tgfb1, Fgfr2, Fgf9, sims, Mmp14, Ibsp, Fanci, Diaph1, Ehd1, Mecom, Antxr1, Cbx2, Hbs1l, Csgalnact1,
Nphp3, Rai1, Ccnd1, Strada, Spry2, Peak1, Zic3, Baz1b, Papss2, snol, Lztfl1
